Organism: Dictyostelium discoideum
Source: Gene Ontology annotations
Aspect: biological process
Evidence codes: IBA biological aspect of ancestor; IDA direct assay; IEA electronic annotation; IMP mutant phenotype

Genes annotated directly (2):
- nramp1 (natural resistance-associated macrophage protein): involved in, IDA (occurs in phagolysosome membrane) PMID:16445684; IMP (occurs in macropinocytic cup membrane) PMID:26208637; IBA
- DDB_G0275815 (natural resistance-associated macrophage protein): involved in, IBA

Genes annotated directly: involved in, IEA (4):
- DDB_G0278675 (hypothetical protein)
- DDB_G0279065 (hypothetical protein)
- mcfE (mitochondrial substrate carrier family protein)
- mcfU (mitochondrial substrate carrier family protein)

Further genes annotated to more specific terms (1):
- mcfF (mitochondrial substrate carrier family protein)

GO term: iron ion transmembrane transport
A process in which an iron ion is transported from one side of a membrane to the other by means of some agent such as a transporter or pore.
Identifier: GO:0034755
Synonyms: iron ion membrane transport; transmembrane iron transport
Parent terms: is a iron ion transport; is a monoatomic cation transmembrane transport
Child terms with annotated genes: iron import into the mitochondrion (1); iron ion export across plasma membrane (1)
